Z-Pro-prolinal
Homo sapiens, DSigDB

Evidence: PubChem bioassay activity

Targets (4):
- ALDH1A1 (aldehyde dehydrogenase 1 family member A1): Potency 7.9433 uM
- EHMT2 (euchromatic histone lysine methyltransferase 2): Potency 8.9125 uM
- MAPT (microtubule associated protein tau): Potency 17.7828 uM; Potency 22.3872 uM
- VDR (vitamin D receptor): Potency 11.2202 uM
